microRNA set: Pclo
Species: Mus musculus
Database: miEAA, miRTarBase mature

microRNAs (7):
mmu-miR-24-3p, mmu-miR-335-3p, mmu-miR-466d-5p, mmu-miR-466i-5p, mmu-miR-466k, mmu-miR-466l-5p, mmu-miR-758-3p
